GO term: lactose catabolic process
Species: Aspergillus nidulans FGSC A4
Database: Gene Ontology annotations
Description: The chemical reactions and pathways resulting in the breakdown of lactose, the disaccharide galactopyranosyl-glucose.
Identifier: GO:0005990
Synonyms: lactose breakdown; lactose catabolism; lactose degradation
Parent terms: is a lactose metabolic process; is a disaccharide catabolic process
Aspect: biological process
Evidence codes: IBA biological aspect of ancestor

Genes annotated directly (2):
- ANIA_02463 (protein lacF): involved in, IBA
- ANIA_03201 (protein lacD): involved in, IBA
